posterior lateral line neuromast hair cell development
Homo sapiens, Gene Ontology annotations

The process whose specific outcome is the progression of a posterior lateral line neuromast hair cell over time, from its formation to the mature structure. A neuromast hair cell is a hair cell that acts as a sensory receptor of the neuromast; it is morphologically polarized as a result of the relative position of the single kinocilium and the clusters of stereocilia on its apical surface. Cell development does not include the steps involved in committing a cell to a specific fate.

Identifier: GO:0035677
Parent terms: is a neuromast hair cell development; part of posterior lateral line neuromast hair cell differentiation
Aspect: biological process
Evidence codes: IBA biological aspect of ancestor; IGI genetic interaction

Genes annotated directly (1):
- TMEM132E (transmembrane protein 132E): involved in, IGI with UniProtKB:L7VG99 PMID:25331638; IBA
